aortic dissection
Caenorhabditis elegans, Alliance of Genome Resources disease annotations

An aortic disease that is characterized by tearing of the intimal layer of the aorta resulting in separation of the layers of the aortic wall.

Identifier: DOID:0080685
Synonyms: acute aortic dissection; acute aortic dissections; aortic dissections
Parent terms: is a aortic disease
Evidence codes: IEA electronic annotation

Associated genes (29):
- best-21 (Bestrophin homolog): implicated via orthology, IEA based on Best3 (Mmu)
- best-8 (Bestrophin homolog): implicated via orthology, IEA based on Best3 (Mmu)
- best-16 (Bestrophin homolog): implicated via orthology, IEA based on Best3 (Mmu)
- best-1 (Bestrophin homolog 1): implicated via orthology, IEA based on Best3 (Mmu)
- best-23 (Bestrophin homolog): implicated via orthology, IEA based on Best3 (Mmu)
- best-19 (Bestrophin homolog): implicated via orthology, IEA based on Best3 (Mmu)
- best-11 (Bestrophin homolog): implicated via orthology, IEA based on Best3 (Mmu)
- best-2 (Bestrophin homolog 2): implicated via orthology, IEA based on Best3 (Mmu)
- best-5 (Bestrophin homolog 5): implicated via orthology, IEA based on Best3 (Mmu)
- C09B9.85 (Bestrophin homolog): implicated via orthology, IEA based on Best3 (Mmu)
- best-14 (Bestrophin homolog 14): implicated via orthology, IEA based on Best3 (Mmu)
- best-17 (Bestrophin homolog 17): implicated via orthology, IEA based on Best3 (Mmu)
- best-22 (Bestrophin homolog;Bestrophin homolog 22): implicated via orthology, IEA based on Best3 (Mmu)
- best-9 (Bestrophin homolog 9): implicated via orthology, IEA based on Best3 (Mmu)
- best-15 (Bestrophin homolog 15): implicated via orthology, IEA based on Best3 (Mmu)
- best-3 (Bestrophin homolog): implicated via orthology, IEA based on Best3 (Mmu)
- best-24 (Bestrophin homolog 24): implicated via orthology, IEA based on Best3 (Mmu)
- best-12 (Bestrophin homolog 12): implicated via orthology, IEA based on Best3 (Mmu)
- best-18 (Bestrophin homolog;Bestrophin homolog 18): implicated via orthology, IEA based on Best3 (Mmu)
- mua-3 (Transmembrane cell adhesion receptor mua-3): implicated via orthology, IEA based on Fbn1 (Mmu)
- nono-1 (NOPS domain-containing protein;RRM domain-containing protein): marker via orthology, IEA based on NONO (Hsa)
- best-4 (Bestrophin homolog): implicated via orthology, IEA based on Best3 (Mmu)
- best-10 (Bestrophin homolog): implicated via orthology, IEA based on Best3 (Mmu)
- best-25 (Bestrophin homolog 25): implicated via orthology, IEA based on Best3 (Mmu)
- best-20 (Bestrophin homolog): implicated via orthology, IEA based on Best3 (Mmu)
- best-7 (Bestrophin homolog): implicated via orthology, IEA based on Best3 (Mmu)
- best-26 (Bestrophin homolog 26): implicated via orthology, IEA based on Best3 (Mmu)
- best-13 (Bestrophin homolog 13): implicated via orthology, IEA based on Best3 (Mmu)
- vab-1 (Ephrin receptor 1): marker via orthology, IEA based on EPHB1 (Hsa)
